Gene list: CDKN2A-DT
Species: Homo sapiens
Database: Enrichr library lncHUB lncRNA Co-Expression
Set type: genes whose expression correlates most with the named gene across public RNA-seq samples
Resource: https://amp.pharm.mssm.edu/lnchub/

Genes (100):
AOPEP, APOBEC3B, ASF1B, AURKB, BRME1, C5orf34, CCHCR1, CCNB1, CCNE2, CDC20, CDC25C, CDC7, CDCA4, CDK1, CDKN2A, CDKN2B, CDKN2C, CDKN3, CENPH, CENPK, CENPU, CENPW, CHAF1A, CHAF1B, CKS1B,
CLEC2B, DEPDC1, DNAJC9, DSN1, E2F1, E2F7, EZH2, FABP5, FAF1, FAM111B, FANCE, FANCG, FEN1, GPR87, H2AZ1, HMGN2, HSPB1, IFI16, IFT25, IL20RB, ISY1, KIF20A, KIF23, KIF2C, KIF4A,
KIFC1, LY6K, LYLDT1, MAGOH, MAP3K6, MCM2, MCM3, MCM5, MCM6, MELK, MTAP, NDC80, NRM, NUF2, NUSAP1, PCNA, PIMREG, PLP2, PRC1, PSMB2, PTTG1, RAD54L, RARG, REEP4, RFC2,
RFC4, RHEBL1, RHOV, RIBC2, RMI2, RNASEH2A, RPA2, S1PR5, SCNM1, SKA1, SMC1B, SMC4, SPC24, SPDL1, TAF12, TCF19, TK1, TMEM39B, TPX2, TRIM59, TYMS, USP1, WDR53, WDR76, ZNF367
